Organism: Sus scrofa
Source: miEAA, miRBase Chromosomes precursor

microRNAs (2):
ssc-mir-30a, ssc-mir-30c-2

microRNA set: Chromosome UScaf3160
